tetracycline
Homo sapiens, DSigDB

Evidence: ChEMBL activity

Targets (10):
- CYP2C9 (cytochrome P450 family 2 subfamily C member 9)
- PTPN7 (protein tyrosine phosphatase non-receptor type 7): IC50 8330.0 nM
- CYP2D6 (cytochrome P450 family 2 subfamily D member 6 (gene/pseudogene))
- HSP90AB1 (heat shock protein 90 alpha family class B member 1): IC50 22447.4 nM
- SOD1 (superoxide dismutase 1)
- CYP1A2 (cytochrome P450 family 1 subfamily A member 2)
- CYP2C19 (cytochrome P450 family 2 subfamily C member 19)
- CYP3A4 (cytochrome P450 family 3 subfamily A member 4)
- HSP90AA1 (heat shock protein 90 alpha family class A member 1): IC50 22447.4 nM
- F2RL1 (F2R like trypsin receptor 1)
